# progressive encephalopathy with leukodystrophy due to DECR deficiency

Organism: Homo sapiens
Source: GenCC gene-disease validity submissions

Genes (2):
- NADK2 (NAD kinase 2, mitochondrial): moderate (autosomal recessive, Ambry Genetics); moderate (autosomal recessive, ClinGen) PMID:23212377 PMID:24847004; limited (autosomal recessive, Labcorp Genetics (formerly Invitae)) PMID:24847004 PMID:27940755; supportive (autosomal recessive, Orphanet) PMID:24847004; 1 more
- DECR1 (2,4-dienoyl-CoA reductase 1): limited (unknown, Labcorp Genetics (formerly Invitae)) PMID:2332510 PMID:19578400

Shown not to apply (1):
- DECR1 : no known disease relationship (unknown, ClinGen) PMID:19578400

Identifier: MONDO:0014464
